# esophagus hyperplasia

Organism: Mus musculus
Source: Mouse Genome Informatics, Mammalian Phenotype annotations of single-gene genotypes

increase in the number of normal cells in normal arrangement in the esophagus, typically resulting in increased size

Genes whose perturbation gives this phenotype (4):
- Chuk (conserved helix-loop-helix ubiquitous kinase): Chuk<tm2Yhu>/Chuk<tm2Yhu> PMID:23597566
- Ip6k2 (inositol hexaphosphate kinase 2): Ip6k2<tm1Dlin>/Ip6k2<tm1Dlin> PMID:19430495
- Pdgfra (platelet derived growth factor receptor, alpha polypeptide): Pdgfra<tm12.1Sor>/Pdgfra<+> PMID:19217431; Pdgfra<tm13.1Sor>/Pdgfra<+> PMID:19217431
- Sqstm1 (sequestosome 1): Sqstm1<em1Kmts>/Sqstm1<+> PMID:37306101

Identifier: MP:0004546
Synonyms: esophageal hyperplasia; hyperplastic esophagus; hyperplastic oesophagus; oesophageal hyperplasia; oesophagus hyperplasia
Parent terms: is a enlarged esophagus
